Set: NCI-H146
Species: Homo sapiens
Database: Harmonizome dataset COSMIC Cell Line Gene CNV Profiles
Description: Small cell lung cancer cell line. (BRENDA Tissue and Enzyme Source Ontology, BTO_0003024)
Set type: cell line
Association: gene-cell line associations by copy number variation of gene across cell lines
Measurement: copy number variation by microarray

Low copy number (12):
- CEP120 (centrosomal protein 120)
- SNX2 (sorting nexin 2)
- PRDM6 (PR/SET domain 6)
- CSNK1G3 (casein kinase 1 gamma 3)
- PPIC (peptidylprolyl isomerase C)
- SNX24 (sorting nexin 24)
- LOC158434 (uncharacterized LOC158434)
- LOC158435 (uncharacterized LOC158435)
- ERCC6L2-AS1 (ERCC6L2 antisense RNA 1)
- ERCC6L2 (ERCC excision repair 6 like 2)
- LINC00092 (long independently transcribed non-coding RNA 92)
- EEF1DP3 (eukaryotic translation elongation factor 1 delta pseudogene 3)
